abnormal nail morphology
Mus musculus, Mouse Genome Informatics, Mammalian Phenotype annotations of single-gene genotypes

any structural anomaly of any of the horny plates covering the dorsal surface of the distal end of each terminal phalanx of the digits

Identifier: MP:0000579
Parent terms: is a abnormal skin adnexa morphology
Child terms with annotated genes: deformed nails (10); toenail hyperkeratosis (2); absence of all nails (2); short nails (1); nail dystrophy (3); long nails (10); abnormal nail bed morphology (1); abnormal nail plate morphology (1); abnormal nail matrix morphology (2)

Genes whose perturbation gives this phenotype (35):
- Rspo2 (R-spondin 2): Rspo2<tm1Suda>/Rspo2<tm1Suda> PMID:19233133
- Dnase1l2 (deoxyribonuclease 1-like 2): Dnase1l2<tm1Eckh>/Dnase1l2<tm1Eckh> PMID:21307874; Dnase1l2<tm1.1(KOMP)Wtsi>/Dnase1l2<tm1.1(KOMP)Wtsi>
- Col7a1 (collagen, type VII, alpha 1): Col7a1<tm1Lbt>/Col7a1<tm1Lbt> PMID:18382769
- Sgip1 (SH3-domain GRB2-like (endophilin) interacting protein 1): Sgip1<tm1b(EUCOMM)Hmgu>/Sgip1<+>
- Fbn2 (fibrillin 2): Fbn2<em1(IMPC)Rbrc>/Fbn2<em1(IMPC)Rbrc>
- Itgb4 (integrin beta 4): Itgb4<tm1Son>/Itgb4<tm1Son> PMID:8673140
- Cd5l (CD5 antigen-like): Cd5l<tm1b(KOMP)Mbp>/Cd5l<tm1b(KOMP)Mbp>
- Cast (calpastatin): Cast<tm1.1(KOMP)Vlcg>/Cast<tm1.1(KOMP)Vlcg>
- Twist1 (twist basic helix-loop-helix transcription factor 1): Twist1<em1(IMPC)Rbrc>/Twist1<+>
- Rbpms2 (RNA binding protein with multiple splicing 2): Rbpms2<em1(IMPC)J>/Rbpms2<em1(IMPC)J>
- Pitx1 (paired-like homeodomain transcription factor 1): Pitx1<em1(IMPC)Wtsi>/Pitx1<+>
- Egfr (epidermal growth factor receptor): Egfr<Mhdadsk5>/Egfr<+> PMID:12533510
- Cdc34 (cell division cycle 34): Cdc34<tm1.1(KOMP)Mbp>/Cdc34<+>
- Tal (talipes): Tal/Tal<+>; Tal/Tal
- Ssq (sasquatch): Ssq/0 PMID:10021368; Ssq/Ssq PMID:10021368
- Pot1b (protection of telomeres 1B): Pot1b<tm1.1Schg>/Pot1b<tm1.1Schg> PMID:18936156
- Prom2 (prominin 2): Prom2<tm1.1(KOMP)Vlcg>/Prom2<tm1.1(KOMP)Vlcg>
- Elavl2 (ELAV like RNA binding protein 2): Elavl2<em1(IMPC)J>/Elavl2<+>
- Ttc7 (tetratricopeptide repeat domain 7): Ttc7<fsn>/Ttc7<fsn> PMID:7650236
- Gli3 (GLI-Kruppel family member GLI3): Gli3<tm1Urt>/Gli3<tm1Urt> PMID:11978771
- Fgf20 (fibroblast growth factor 20): Fgf20<em1(IMPC)Ccpcz>/Fgf20<em1(IMPC)Ccpcz>
- Krt75 (keratin 75): Krt75<tm1Der>/Krt75<tm1Der> PMID:17851587
- Mhdadsk8: Mhdadsk8/Mhdadsk8<+> PMID:12533510
- Ps (polysyndactyly): Ps/Ps<+> PMID:4309830
- Pfas (phosphoribosylformylglycinamidine synthase (FGAR amidotransferase)): Pfas<em1(IMPC)J>/Pfas<+>
- En1 (engrailed 1): En1<tm1Alj>/En1<tm1Alj> PMID:8684466; En1<tm3(En2)Alj>/En1<tm3(En2)Alj> PMID:8684466; En1<tm5(en)Alj>/En1<tm5(en)Alj> PMID:8684466
- Mks1 (MKS transition zone complex subunit 1): Mks1<tm1a(EUCOMM)Wtsi>/Mks1<+>
- Sema3f (sema domain, immunoglobulin domain (Ig), short basic domain, secreted, (semaphorin) 3F): Sema3f<tm1b(EUCOMM)Hmgu>/Sema3f<tm1b(EUCOMM)Hmgu>
- Rabl2 (RAB, member RAS oncogene family-like 2): Rabl2<tm1.1(KOMP)Wtsi>/Rabl2<tm1.1(KOMP)Wtsi>
- Tmem147 (transmembrane protein 147): Tmem147<em1(IMPC)J>/Tmem147<+>
- Krt90 (keratin 90): Krt90<whnl>/Krt90<whnl>
- Msx2 (msh homeobox 2): Msx2<tm1Rilm>/Msx2<tm1Rilm> PMID:21387539
- Foxn1 (forkhead box N1): Foxn1<nu>/Foxn1<nu> PMID:15610506; Foxn1<nu>/Foxn1<nu> PMID:21387539
- Wnt10a (WNT family member 10A): Wnt10a<tm1.1Smr>/Wnt10a<tm1.1Smr> PMID:28589954
- Tmem127 (transmembrane protein 127): Tmem127<tm1(KOMP)Wtsi>/Tmem127<tm1(KOMP)Wtsi>

Further genes annotated to more specific terms (14):
Dsg4 Col17a1 Lmx1b Mhdadsk6 Hoxc13 Atp2a2 Lrp4 L1cam Hr wam Trp53 Pstpip2 Mhdaali4 Trp63
